Organism: Drosophila melanogaster
Source: ChIP-Atlas target genes
Method: ChIP-seq peaks within 1 kb of the transcription start site, averaged over public experiments; at most 1,000 genes are listed

Genes ranked by mean peak score (761):
ORY, Cp38, CG14448, dpr16, CG3544, ctrip, CG17698, pHCl-1, Maf1, alpha-Man-IIb, Cyp28d2, Hsp70Ba, PAN3, CG18810, CG14837, eEF1alpha1, ERp60, CG7611, His1:CG33864, His1:CG33849, His1:CG33846, His1:CG33843, His1:CG33840, His1:CG33837, His1:CG33801,
CG6293, CG12115, CG12057, raw, CG42514, CG40045, CREG, CG6785, CG4174, CG13380, atos, Polr2K, side-V, Pdk1, eIF4B, Ip6k, tna, d4, tkv, sky, ND-AGGG, CG33969, Ac13E, ich, His2B:CG33868,
His2A:CG33865, His2A:CG33862, His2A:CG33850, His2A:CG33847, His2A:CG33844, His2A:CG33841, His2A:CG33838, His2A:CG33835, His2A:CG33832, CG17684, His1:CG33813, His1:CG31617, yellow-c, MFS17, CG13284, CG7737, Cyp12b2, mthl4, alpha-Est1, Pvf3, His1:CG33831, His1:CG33828, His1:CG33825, His1:CG33822, His1:CG33819,
His1:CG33816, His1:CG33810, Cam, CG43089, hdly, CG32112, ND-B14.5B, CG8854, AdamTS-A, CG31342, CG11883, DNaseII, Dop1R2, grim, fwe, CG44774, vsg, dop, CG11560, yellow-b, jim, Tdc2, CG33258, Apoltp, CG31821,
Pzl, Syx7, Alp1, Pfdn4, Acox3, CG13229, CAH3, tsu, Orai, Pgm2a, Jon99Cii, Jon99Ci, CG17574, mRpL10, Dap160, pths, CG7492, CG6966, CG6271, CG1418, CG42818, mRpL40, CG30284, Nlg4, Coq5,
nonA-l, CG11178, ey, CG33632, CG31875, CG2246, CG18628, CG13319, l(2)gl, tim, Antp, RpS26, CG8321, CG8060, CG30096, Gnpnat, shot, CG32228, CG34462, mod(mdg4), Rbpn-5, Nos, CG34396, Cyp4aa1, COX6AL,
Cpr50Ca, CG34234, Ubi-p63E, CG32264, syd, CG8461, RhoGAP18B, Fancd2, CG4991, HP1e, H, CG4502, CG34211, TER94, dsx, BNIP3, CG14855, CG10324, CCT3, alphaTub85E, Lim3, CG7101, GstO3, CG13445, Pcl,
Hsf, Cyp6d5, Clc, CG6951, CG17233, abd-A, Xrp1, CG5004, CG14561, blot, fax, His4:CG33869, CG7166, CG31867, Alg11, Taf12L, Hk, Fim, Ero1L, Eip93F, Egm, CG5445, alpha-Est10, CG42656, scyl,
Cnot4, CG9044, CG34159, Gdi, CG33298, Qsox1, E2f1, CG4676, CG42397, CG14125, tacc, mRpS5, mRpL13, CG10602, capu, CG12075, Arv1, Tim13, ctp, Utx, Sgs5, Pp2C1, Helz, CheB93b, Cep135,
CG7606, CG15404, CG14762, Scp1, shep, rg, CG15465, CG6287, CG3726, RpS7, Lcp4, EndoB, CecA1, Cadps, CG31268, Anp, trn, CG14410, dany, Gbs-70E, CG5787, Obp28a, His1:CG33852, His1:CG33807, His1:CG33804,
CG4982, rho-5, vas, solo, mIF2, cora, Dys, ush, sac, Muc96D, CG31122, CG13044, br, Ehbp1, LTV1, CG9270, bun, kirre, Adgf-E, vkg, srp, gl, Col4a1, CSN1b, Prp6,
CG43094, CG43093, CG43092, CG42319, CG15695, knk, fdl, cnc, Samuel, CG42671, CG44388, axo, Pfk, Irk1, edl, CG7367, CCDC53, CG33124, CG15025, Schip1, Cox10, p120ctn, CG5953, pcs, sun,
l(3)72Dn, dbr, Syb, Rap1, Obp56b, Con, CG8157, Tmx3, CG31676, CG15480, CG12911, Argk1, Roc2, IntS8, Buffy, tin, PGRP-LB, Kank, JMJD4, CG8925, Spn28Db, CG15186, Sfp23F, Kr-h1, CG45075,
CG43291, CG42460, Ubr1, CG31272, kra, SecS, Pcf11, PI31, Cyp6a22, CG5493, CG43153, CG34134, ADD1, CG9801, Nasp, peb, His2B:CG33876, His2B:CG33874, His2B:CG33872, His2A:CG33859, His2A:CG33856, His2A:CG33853, CG4377, AGO2, LSm-4,
Ir31a, His2B:CG33910, His2B:CG33908, His2B:CG33906, His2B:CG33904, His2B:CG33902, His2B:CG33900, His2B:CG33898, His2B:CG33896, His2B:CG33894, His2B:CG33892, His2B:CG33890, His2B:CG33888, His2B:CG33886, His2B:CG33884, His2B:CG33882, His2B:CG33880, His2B:CG33878, His2B:CG33870, His2A:CG33808, CG17768, CG14659, CG8677, Atg18b, cer,
Jon25Biii, Drs, Ctps, CG9123, CG6231, CG45071, Tmtc2, CG34303, CG33958, CG31870, SKIP, Ncoa6, IntS3, His3:CG33830, His3:CG33827, His3:CG33824, His3:CG33821, His3:CG33818, CG2225, pnt, Rabex-5, Cyp317a1, CG34200, CG15765, CG14618,
CG14613, Arpc4, cmpy, TpnC41C, CG15864, sro, sced, rdgA, jtb, geminin, UGP, TkR99D, Six4, SCCRO, Mip, Desat1, CtsL1, CG7739, CG46427, CG32643, CG17207, CG16986, CG15456, CG12182, app,
wcy, Myc, del, Rsph3, Pex1, Cul2, CG9922, CG43773, CG32982, CG15423, DIP-lambda, CG31600, CG11634, nebu, LpR1, His2B:CG17949, His2A:CG33829, His2A:CG33826, His2A:CG33823, His2A:CG33820, His2A:CG33817, His2A:CG33814, His2A:CG31618, Glt, CycE,
CG43797, Ndfip, Mnt, Krn, CG7484, Mmp2, pnr, osa, mip120, lov, Vps24, Suv3, Pxt, E(spl)m7-HLH, ClpP, CG6865, CtsL4, CG3739, CG31698, CG16813, CG14689, CG12316, CG10417, CG10081, raskol,
mtg, fray, Cpsf160, CG42249, Asx, Acp26Aa, kst, goe, btd, TrissinR, Rgk1, Drsl6, Dad, TP53INP, Clk, CG9692, CG4822, CG4213, CG34305, CG31415, CG16952, CG14937, CG13465, tws, unc-13,
tgo, spel1, mam, kat80, hyd, ftz-f1, comm3, ValRS, Usp14, Lcp65Af, Lcp65Ae, Kdm4B, Cyp4d8, Cpr76Bc, CG7497, CG4972, CG42788, CG11112, Stlk, His4:CG33875, His4:CG33873, His4:CG33871, His1:CG33861, His1:CG33858, His1:CG33855,
CG44406, CG40006, CheB74a, Chpf, CG42542, ringer, modSP, luna, foxo, a, RpS4, RpL6, RhoU, Obp93a, Naxe, Mdh1, Klp67A, Ir21a, Ice2, Cap-G, CG5390, CG4968, CG4452, CG43993, CG42331,
CG32281, CG32278, CG2162, Naglu, CG13326, CG12355, CG11658, Scm, Esyt2, Dh44, tai, rdgB, dos, Tep4, RfC4, PDZ-GEF, Naam, Fen1, Dek, DCTN4-p62, Cht9, CG5157, CG31792, CG30432, CG12679,
CG11811, BomT2, BomS5, Tg, CG7299, CG32767, CG5096, CG34253, Ars2, fz2, for, dpr17, bel, Mlf, Hrb27C, GstT1, CG43897, CG31688, cGlr2, CG17760, CG13616, BI-1, Neto, pAbp, l(3)L1231,
ckn, aPKC, CG43354, CG42835, CG42834, kek4, gig, atms, UQCR-11, TTLL3B, Shark, Nf1, Cpr72Ea, CG31642, CG18304, BckdhB, CG14893, CG14657, CG14245, kuk, Pkn, CtBP, CG8031, SteXh:CG42398, CG34367,
CG32816, twin, tsg, spen, ocm, cysu, cav, asl, Tlk, Sil1, RhoGAP68F, ND-SGDH, ND-15, CG5174, CG34112, CG32091, CG31729, CG2278, CG14154, CG13643, CG11342, Pp2A-29B, CG44422, PlexA, shn,
Vm32E, Vap33, Uro, Smyd4-2, Smg6, RpL40, ND-75, MsR1, CG9799, CG7707, Afg3l2, CG6310, CG4497, CG4459, CG3702, CG34345, CG1632, CG13720, tadr, bbg, Sytalpha, CG6870, CG33454, yrt, porin,
Serinc, SmydA-3, Imp, Hmt-1, CycG, CkIIalpha, CG7457, CG32192, CG31523, CG1620, Adsl, scaf, CG9837, pre-mod(mdg4)-Z, pre-mod(mdg4)-T, pre-mod(mdg4)-P, pre-mod(mdg4)-L, pre-mod(mdg4)-K, pre-mod(mdg4)-J, pre-mod(mdg4)-I, pre-mod(mdg4)-H, pre-mod(mdg4)-G, pre-mod(mdg4)-B, ort, kn,
ena, dbe, UbcE2H, Ste12DOR, Sfp53D, Rgk2, PNUTS, Obp44a, Gem4c, GckIII, Ddr, CG3592, CG34217, CG15414, Oatp74D, CG12863, CG10919, rdgC, piwi, cv-c, Gnf1, CG4069, CG15631, CG12253, nrv2,
Hus1-like, Gmppb, pxb, CG10734, ppk10, eIF4G1, alphaTub84D, TwdlB, Rtnl2, Pxd, Nep1, Mcm7, FoxL1, Sqor, RabGGTa, ps, Shmt, CG41284, mthl15, me31B, CG8939, mei-P26, T48, Set1, Rpn5,
Hat1, CG43438, nudC, Ggamma30A, Eip75B, CG9674, CG6443, M7BP, Acp54A1, l(2)09851, CG14105

Factor: elav (embryonic lethal abnormal vision)
